NA, Intestine
Mus musculus, singleCellBase

Subtypes: Cluster 1; Cluster 2; Cluster 3; Cluster 4; Cluster 5; Cluster 6; Cluster 7; Cluster 8; Cluster 9; Cluster 10; Cluster 11; Cluster 12; Cluster 13; Cluster 14
Papers: Combinatorial Transcriptional Profiling of Mouse and Human Enteric Neurons Identifies Shared and Disparate Subtypes In Situ
Tissue: Intestine

Markers, PMID 33010250 (3):
Ngb, Col25a1, Gsg1l

Markers, PMID 33010250 (3):
- Oprd1 (opioid receptor, delta 1)
- Sv2b (synaptic vesicle glycoprotein 2b)
- Vwa5b1 (von Willebrand factor A domain containing 5B1)

Markers, PMID 33010250 (3):
Olfm3, Penk, Sncb

Markers, PMID 33010250 (2):
Kcnip1, Cemip

Markers, PMID 33010250 (3):
Pcdh10, Cbln2, Num

Markers, PMID 33010250 (3):
Skap1 Nefl Nxph2

Markers, PMID 33010250 (3):
Mgat4c Klhl1 Cdh9

Markers, PMID 33010250 (1):
- NA

Markers, PMID 33010250 (3):
Galnt5, Pantr1, Sst

Markers, PMID 33010250 (3):
- Bean1 (brain expressed, associated with Nedd4, 1)
- Neurod6 (neurogenic differentiation 6)
- Trhde (TRH-degrading enzyme)

Markers, PMID 33010250 (3):
Cldn15 Myrf Nkain4

Markers, PMID 33010250 (3):
Ca12, Col11a1, Tmprss5

Markers, PMID 33010250 (3):
Klf5, Cdh1, Pigr

Markers, PMID 33010250 (3):
Arap3, Klhl4, Radil
